Organism: Homo sapiens
Source: MSigDB 2026.2.Hs, GO biological process

Members (5):
- WNT7A (Wnt family member 7A)
- WNT5A (Wnt family member 5A)
- DVL1 (dishevelled segment polarity protein 1)
- NLGN2 (neuroligin 2)
- MAPT (microtubule associated protein tau)

Gene list: GOBP_POSITIVE_REGULATION_OF_PROTEIN_LOCALIZATION_TO_SYNAPSE
positive regulation of protein localization to synapse
Exact source: GO:1902474
